Organism: Caenorhabditis elegans
Source: WormEnrichr library GO Biological Process GeneRIF
Set type: genes linked to the term through PubMed papers that mention both

Genes (40):
- cdc-42 (Cell division control protein 42 homolog)
- cmk-1 (Calcium/calmodulin-dependent protein kinase type 1)
- csr-1 (Piwi domain-containing protein)
- daf-16 (Forkhead box protein O)
- daf-2 (Insulin-like receptor subunit beta;Protein kinase domain-containing protein;receptor protein-tyrosine kinase)
- dapk-1 (Death-associated protein kinase dapk-1;non-specific serine/threonine protein kinase)
- dop-3 (Dopamine receptor 3)
- dpl-1 (Transcription factor dpl-1)
- elli-1 (Enlarged germline granules protein 1)
- gld-2 (Poly(A) RNA polymerase gld-2;polynucleotide adenylyltransferase)
- glr-1 (Glutamate receptor 1)
- grk-2 (G protein-coupled receptor kinase 2)
- gsk-3 (Glycogen synthase kinase-3)
- gsp-1 (Serine/threonine-protein phosphatase PP1-alpha)
- gsp-2 (Serine/threonine-protein phosphatase PP1-beta)
- hlh-30 (Helix-loop-helix protein 30)
- hmp-1 (Alpha-catenin-like protein hmp-1;Vinculin)
- hmp-2 (Armadillo/beta-catenin-like repeat protein;Beta-catenin-like protein hmp-2)
- hmr-1 (Cadherin-related hmr-1)
- hpk-1 (Homeodomain-interacting protein kinase 1)
- hsf-1 (Heat shock transcription factor hsf-1)
- hsp-60 (Chaperonin homolog Hsp-60, mitochondrial;Heat shock protein 60)
- ire-1 (Serine/threonine-protein kinase;non-specific serine/threonine protein kinase)
- kin-10 (Casein kinase II subunit beta)
- ksr-1 (Kinase suppressor of Ras A)
- lgl-1 (Lethal giant larvae homologue 2 domain-containing protein)
- lin-45 (Raf homolog serine/threonine-protein kinase)
- mbk-1 (Dual specificity tyrosine-phosphorylation-regulated kinase mbk-1)
- mrck-1 (Serine/threonine-protein kinase mrck-1;non-specific serine/threonine protein kinase)
- nca-2 (Ion transport domain-containing protein)
- par-1 (Serine/threonine-protein kinase par-1)
- pinn-1 (Peptidyl-prolyl cis-trans isomerase)
- pkc-2 (Protein kinase C;Protein kinase C-like 2)
- pmk-3 (Mitogen-activated protein kinase pmk-3;mitogen-activated protein kinase)
- prmt-7 (Protein arginine N-methyltransferase 7)
- prmt-9 (PRotein arginine MethylTransferase)
- skn-1 (BZIP domain-containing protein;Protein skinhead-1)
- sydn-1 (Synaptic defective enhancer 1)
- trx-1 (Thioredoxin-1)
- vav-1 (Protein vav;Protein vav-1)

Gene list: regulation of transferase activity (GO:0051338)
